GO term: nuclear pore
Species: Xenopus laevis
Database: Gene Ontology annotations
Description: A protein complex providing a discrete opening in the nuclear envelope of a eukaryotic cell, where the inner and outer nuclear membranes are joined.
Identifier: GO:0005643
Synonyms: NPC; nuclear pore complex; nucleopore
Parent terms: is a nuclear protein-containing complex; part of nuclear envelope
Child terms with annotated genes: nuclear pore outer ring (4); nuclear pore nuclear basket (2)
Aspect: cellular component
Evidence codes: IEA electronic annotation; ISS sequence or structural similarity

Genes annotated directly (2):
- nup93.L (nucleoporin 93kDa L homeolog): part of, IEA; ISS
- tpr.S (translocated promoter region, nuclear basket protein S homeolog): part of, ISS; IEA

Genes annotated directly: part of, IEA (35):
- nup58.L (nucleoporin 58kDa L homeolog)
- nup37.L (nucleoporin 37kDa L homeolog)
- nup133.L (nucleoporin 133kDa L homeolog)
- nup54.L (nucleoporin 54kDa L homeolog)
- nup35.S (nucleoporin 35kDa S homeolog)
- nup62.L (nucleoporin 62kDa L homeolog)
- ndc1.S (NDC1 transmembrane nucleoporin S homeolog)
- nup88.S (nucleoporin 88kDa S homeolog)
- nup214.L (nucleoporin 214 L homeolog)
- nup42.L (nucleoporin 42 L homeolog)
- nup107.S (nucleoporin 107kDa S homeolog)
- ranbp2.L (RAN binding protein 2 L homeolog)
- sec13.L (SEC13 homolog, nuclear pore and COPII coat complex component L homeolog)
- rchy1l.L (ring finger and CHY zinc finger domain containing 1 like L homeolog)
- nup153.L (nucleoporin 153kDa L homeolog)
- seh1l.S (SEH1 like nucleoporin S homeolog)
- eny2.S (enhancer of yellow 2 homolog S homeolog)
- nup155.L (nucleoporin 155kDa L homeolog)
- nup50.S (nucleoporin 50kDa S homeolog)
- ndc1.L (NDC1 transmembrane nucleoporin L homeolog)
- sec13.S (SEC13 homolog, nuclear pore and COPII coat complex component S homeolog)
- nup153.S (nucleoporin 153kDa S homeolog)
- nup160.L (nucleoporin 160kDa L homeolog)
- nup205.S (nucleoporin 205kDa S homeolog)
- mcm3ap.L (minichromosome maintenance complex component 3 associated protein L homeolog)
- nup58.S (nucleoporin 58kDa S homeolog)
- nup50.L (nucleoporin 50kDa L homeolog)
- nup54.S (nucleoporin 54kDa S homeolog)
- nup188.S (nucleoporin 188kDa S homeolog)
- ahctf1.L (AT-hook containing transcription factor 1 L homeolog)
- eny2.L (enhancer of yellow 2 homolog L homeolog)
- nup85.L (nucleoporin 85kDa L homeolog)
- nup35.L (nucleoporin 35kDa L homeolog)
- seh1l.L (SEH1 like nucleoporin L homeolog)
- nup88.L (nucleoporin 88kDa L homeolog)

Further genes annotated to more specific terms (1):
- zc3hc1.L (zinc finger, C3HC-type containing 1 L homeolog)
